NANOPARTICLE ALBUMIN-BOUND THIOCOLCHICINE DIMER NAB-5404
Homo sapiens, DGIdb

Targets (4):
- VEGFA (vascular endothelial growth factor A): TTD
- TOP1 (DNA topoisomerase I): TTD
- HGF (hepatocyte growth factor): TTD
- TUBB (tubulin beta class I): TTD
